Organism: Candida albicans SC5314
Source: Gene Ontology annotations
Aspect: cellular component
Evidence codes: IBA biological aspect of ancestor; IDA direct assay; IMP mutant phenotype; NAS non-traceable author statement

Genes annotated directly (18):
- CBK1 (serine/threonine protein kinase): located in, IDA PMID:21593210
- SEP7 (septin): located in, IDA PMID:15277521; IDA PMID:18234840
- CHS1 (chitin synthase): located in, IDA PMID:17971081 | is active in, IBA
- CHS2 (chitin synthase I): located in, IDA PMID:17971081 | is active in, IBA
- CHS8 (Chs8p): located in, IDA PMID:17971081 | is active in, IBA
- PHR1 (Phr1p): located in, IDA PMID:21601645
- UTR2 (Utr2p): located in, IMP PMID:17074760
- CDC12 (septin): located in, IDA PMID:18234840
- CDC10 (septin): located in, IDA PMID:15189988; IDA PMID:18234840
- BNR1 (Bnr1p): located in, IDA PMID:17351079
- BNI1 (formin): located in, IDA PMID:15914538; IDA PMID:16215178
- CDC42 (Rho family GTPase): located in, NAS PMID:15755921
- CHS3 (chitin synthase): located in, IDA PMID:17971081; IDA PMID:37377417 | is active in, IBA
- RSR1 (Ras family GTPase): located in, IDA PMID:33051364; IDA PMID:16002653
- CDC3 (septin): located in, IDA PMID:18234840
- DBF2 (serine/threonine-protein kinase): located in, IDA PMID:33051364
- CDC14 (phosphoprotein phosphatase): located in, IDA PMID:16507592
- MOB2 (Mob2p): located in, IDA PMID:21593210

Further genes annotated to more specific terms (21):
CAALFM_C103470CA CAALFM_C106700WA CAALFM_C208960CA CAALFM_CR07190WA CDC24 CKA1 CMD1 ENG1 FLC2 GSC1 LRG1 MKK2 MSS4 PKC1 RAS1 RGD3 RHO1 ROM2 SRV2 STE11 XOG1

GO term: cell septum
A structure composed of peptidoglycan and often chitin in addition to other materials. It usually forms perpendicular to the long axis of a cell or hypha and grows centripetally from the cell wall to the center of the cell and often functions in the compartmentalization of a cell into two daughter cells.
Identifier: GO:0030428
Synonyms: cross wall
Parent terms: is a cellular anatomical structure
Child terms with annotated genes: division septum (22)
